Organism: Homo sapiens
Source: Enrichr library BioPlex 2017
Set type: proteins that physically interact with the named protein or belong to its complex
Resource: http://bioplex.hms.harvard.edu/

Genes (22):
- CAPN1 (calpain 1)
- CCDC106 (coiled-coil domain containing 106)
- CCDC120 (coiled-coil domain containing 120)
- CCHCR1 (coiled-coil alpha-helical rod protein 1)
- DES (desmin)
- FAM167A (family with sequence similarity 167 member A)
- FBXW5 (F-box and WD repeat domain containing 5)
- GAN (gigaxonin)
- GFAP (glial fibrillary acidic protein)
- GOLGA2 (golgin A2)
- IKBKG (inhibitor of nuclear factor kappa B kinase regulatory subunit gamma)
- INA (internexin neuronal intermediate filament protein alpha)
- KIF7 (kinesin family member 7)
- LURAP1L (leucine rich adaptor protein 1 like)
- MLLT6 (MLLT6, PHD finger containing)
- NEFH (neurofilament heavy chain)
- NEFL (neurofilament light chain)
- NES (nestin)
- PLEC (plectin)
- RSPRY1 (ring finger and SPRY domain containing 1)
- SYNC (syncoilin, intermediate filament protein)
- VIM (vimentin)

Gene list: NEFM
